TWIST1 (twist family bHLH transcription factor 1)
Homo sapiens, ChEA3 tissue library, upper GI

Content: genes co-expressed with the factor in samples of this tissue

Co-expressed genes (300):
CORIN RP11-690D19.1 TRBV7-1 RP11-640N20.8 CELA2B AC073109.2 SFRP2 SHBG ANAPC1P1 CYCSP52 RPL30P5 CPA6 OR10A5 CTB-47B11.1 VPS26BP1 ZIC1 RERG TAF7L HMGB1P9 KRTAP4-1 RP11-3B12.4 CLSTN3 SPX SP5 RPL39P28
RAP1B ZNF878 LDLRAD3 LRRC73 SVOPL KCNE5 RNF183 TRIM68 NACAP8 TMCO1 KRABD5 PWP1 CNGA1 RP11-347J14.4 RPL21P4 GSTT1 COL21A1 TAF13 RIMS2 AC008155.1 KCTD8 CD8A ZNF391 IGF2 KIAA1755
BORCS8-MEF2B CBLB GLIS1 B3GALNT1P1 LGALS1 PCDHB11 RPL5P28 ZNF684 AC005363.9 GSTZ1 ZC3H7A PFDN4 SF3B6 EDN2 CCER2 SLC7A3 PCDHB10 RP11-577H5.1 AC006445.7 RP11-152F13.10 CACYBP TXN2 MDK SELENOK IFI27L2
SUMO2 TPTE2 MICOS10 B3GLCT PRRG1 MISFA AC007347.1 NRDE2 PIGP HSD17B14 MIER2 DNM1P46 AC007906.1 ATF7IP2 SCGB1A1 COMMD9 PARK7 RBM46 RP5-966M1.6 POM121L1P COX8A RP11-307N16.6 EGFL6 C16orf95 NDUFB4
C22orf42 DCAF7 SYF2 ATP5MF TSLIG2 H3-3A RP11-42D20.1 RBFOX2 HOXA3 GNG10 R3HDM2P2 ADAMTS10 TRMT112 RPL7P59 SERF2 MTERF4 CACNA2D1 PRRT3 FAM185A SPRY1 COA3 GPIHBP1 ZBED3 AL358852.1 POLR1F
CIRSR DOK5 EMP3 RUNX1T1 CD63 ZC3H13 TMEM216 CPXM1 RPS28 MTCO2P11 AZU1 MRPS18A SLC25A53 NREP HS3ST5 RP11-809N8.5 CYP2J2 LY6G6D IL40 MOSPD3 HMGB1 PLEKHS1 MDFIC OVCH2 SULF1
SNX18P8 TMEM258 PTPN9 AC027612.6 NPW RP11-520B13.8 ZNF764 AC159540.14 NDUFA7 DNAAF10 UBA52 AC004076.7 TBC1D32 ZNF107 FBXL12 DEK ABI3BP CIAO2B LSM10 RP11-751K21.1 SEC61B AC093107.7 RP11-153I24.5 FBL MAGEB16
ACMSD HNRNPH3 AXIN2 ATAD1 ENY2 ZNF419 RP11-374M1.10 AC254952.1 OPRD1 FBXW9 TTLL7 NUFIP1 CTB-85P21.1 POLR2K RNF24 FABP3 DCPH1 PURG MFAP2 FAM90A18 FAM90A19 FAM90A16 FAM90A3 FAM90A9 GPC3
CFAP58 VN1R12P FAM90A5 BGN FAM90A14 MCMDC2 DYNLRB1 TSHB MRPS14 PLAC9 AP000949.1 CUBNP2 RPS24P7 FAM90A15 RBPJ TAFA1 TRIM59 STRADBP1 METTL22 SHISA6 RIMBP3B SCCPDH PCOLCE APOBEC3G ZNF709
RP11-558O12.1 SRRM1 MRPS18C C5orf24 PDGFD GOLGA8J RPL3P9 CHIAP2 NUBPL LTBP4 LDB2 TREML2 LORICRIN HSPE1 HAPLN1 HMGN1 RP11-613C6.4 INSM2 GLCCI1 COPS9 BTF3 CICP9 ANKRD65 TMSB15A IKZF5
TBCA MMP23B ASB15 PTTG3P HSBP1L1 TMA16 SULT1C4 SGCZ HNRNPA1P2 MAD2L2 PAK1 PMS2P1 BRIP1 EIF1 DMAC1 NAGK MTND6P4 CHST4 RP11-606M12.1 SAP25 VPS72 WNT11 GLIPR1L1 CH17-472G23.2 ZNF701
PLA2G12A TCEAL9 CACNG3 POTEH RP11-114H7.1 RWDD4 COMMD6 TVP23C KAT6B CTSLP8 LEPROT SLC19A1 SPOCK3 RP11-452N17.1 COLEC12 CTSW NBPF3 TBCK RPS4XP21 RP5-1056L3.3 FAU RPS9 CLDND2 NPAS3 KIF20A
